maintenance of postsynaptic specialization structure
Macaca mulatta, Gene Ontology annotations

A process which maintains the organization and the arrangement of proteins in the presynaptic specialization.

Identifier: GO:0098880
Parent terms: is a postsynaptic density organization; is a maintenance of synapse structure
Child terms with annotated genes: maintenance of postsynaptic density structure (7)
Aspect: biological process
Evidence codes: IEA electronic annotation

Genes annotated directly (2):
- CADM1 (cell adhesion molecule 1): involved in, IEA
- SYNGAP1 (synaptic Ras GTPase activating protein 1): involved in, IEA

Further genes annotated to more specific terms (7):
- DLG3 (discs large MAGUK scaffold protein 3)
- CSMD2 (CUB and Sushi multiple domains 2)
- DLG1 (discs large MAGUK scaffold protein 1)
- DLG2 (discs large MAGUK scaffold protein 2)
- PRICKLE1 (prickle planar cell polarity protein 1)
- TANC2 (tetratricopeptide repeat, ankyrin repeat and coiled-coil containing 2)
- DLG4 (discs large MAGUK scaffold protein 4)
